Organism: Rattus norvegicus
Source: Gene Ontology annotations
Aspect: biological process
Evidence codes: IDA direct assay; IMP mutant phenotype; ISO sequence orthology; ISS sequence or structural similarity

Genes annotated directly (11):
- Acta2 (actin alpha 2, smooth muscle): involved in, IMP PMID:24204762
- Ddr2 (discoidin domain receptor tyrosine kinase 2): involved in, IMP PMID:23409069
- Dgat1 (diacylglycerol O-acyltransferase 1): involved in, IMP PMID:18000880
- Fgfr1 (Fibroblast growth factor receptor 1): involved in, IMP PMID:30250515
- Lep (leptin): involved in, IDA PMID:19299451
- Mrtfa (myocardin related transcription factor A): involved in, IMP PMID:31928221
- Myb (MYB proto-oncogene, transcription factor): involved in, IMP PMID:10666057
- Pdgfb (platelet derived growth factor subunit B): involved in, IMP PMID:15358192
- Pdgfrb (platelet derived growth factor receptor beta): involved in, IMP PMID:18466260
- Rps6ka1 (ribosomal protein S6 kinase A1): involved in, ISS; ISO
- Smo (smoothened, frizzled class receptor): involved in, IMP PMID:22994359

GO term: positive regulation of hepatic stellate cell activation
Any process that activates or increases the frequency, rate or extent of hepatic stellate cell activation.
Identifier: GO:2000491
Parent terms: is a positive regulation of cell activation; is a regulation of hepatic stellate cell activation
Regulates: positively regulates hepatic stellate cell activation
